GO term: MAP kinase phosphatase activity
Species: Bos taurus
Database: Gene Ontology annotations
Description: Catalysis of the reaction: a phosphorylated MAP kinase + H2O = a MAP kinase + phosphate.
Identifier: GO:0033549
Synonyms: MAPK phosphatase activity
Parent terms: is a phosphoprotein phosphatase activity
Child terms with annotated genes: MAP kinase tyrosine/serine/threonine phosphatase activity (13); MAP kinase tyrosine phosphatase activity (5); MAP kinase serine/threonine phosphatase activity (1)
Aspect: molecular function
Evidence codes: IBA biological aspect of ancestor; IEA electronic annotation; ISS sequence or structural similarity

Genes annotated directly (6):
- DUSP10 (dual specificity phosphatase 10): enables, ISS; IEA
- DUSP13B (dual specificity phosphatase 13B): enables, IBA
- DUSP26 (dual specificity phosphatase 26): enables, IBA
- DUSP29 (dual specificity phosphatase 29): enables, ISS; IBA; IEA
- DUSP4 (dual specificity phosphatase 4): enables, IEA
- STYXL2 (serine/threonine/tyrosine interacting like 2): enables, IBA

Further genes annotated to more specific terms (12):
- DUSP1 (dual specificity phosphatase 1)
- DUSP14 (dual specificity phosphatase 14)
- DUSP16 (dual specificity phosphatase 16)
- DUSP18 (dual specificity phosphatase 18)
- DUSP2 (dual specificity phosphatase 2)
- DUSP21 (dual specificity phosphatase 21)
- DUSP5 (dual specificity phosphatase 5)
- DUSP6 (dual specificity phosphatase 6)
- DUSP7 (dual specificity phosphatase 7)
- DUSP8 (dual specificity phosphatase 8)
- DUSP9 (dual specificity phosphatase 9)
- PPA1 (inorganic pyrophosphatase 1)
